mitochondrial electron transport ubiquinol to cytochrome c
Homo sapiens, miEAA, miRPathDB GO Biological process mature

microRNAs (1):
- hsa-miR-548ao-3p
